Organism: Homo sapiens
Source: Enrichr library DisGeNET
Set type: genes associated with a disease
Resource: https://www.disgenet.org

Genes (22):
- ABCB1 (ATP binding cassette subfamily B member 1)
- APRT (adenine phosphoribosyltransferase)
- CCK (cholecystokinin)
- EGFR (epidermal growth factor receptor)
- FLI1 (Fli-1 proto-oncogene, ETS transcription factor)
- FLII (FLII actin remodeling protein)
- FLT3 (fms related receptor tyrosine kinase 3)
- FLT3LG (fms related receptor tyrosine kinase 3 ligand)
- GCLC (glutamate-cysteine ligase catalytic subunit)
- LIF (LIF interleukin 6 family cytokine)
- MCF2 (MCF.2 cell line derived transforming sequence)
- MELTF (melanotransferrin)
- MYC (MYC proto-oncogene, bHLH transcription factor)
- MYCN (MYCN proto-oncogene, bHLH transcription factor)
- NDRG1 (N-myc downstream regulated 1)
- NGFR (nerve growth factor receptor)
- NOSIP (nitric oxide synthase interacting protein)
- NPY (neuropeptide Y)
- NRG1 (neuregulin 1)
- PCSK2 (proprotein convertase subtilisin/kexin type 2)
- SRC (SRC proto-oncogene, non-receptor tyrosine kinase)
- UGCG (UDP-glucose ceramide glucosyltransferase)

Gene set: Neuroepithelioma
